Organism: Caenorhabditis elegans
Source: WormCat

Genes (8):
- hmg-20 (HMG box domain-containing protein)
- hmg-5 (HMG box-containing protein 5)
- hmg-6 (HMG box domain-containing protein)
- hmg-1.1 (HMG box domain-containing protein)
- hmg-4 (FACT complex subunit SSRP1-A)
- hmg-1.2 (High mobility group protein 1.2)
- hmg-11 (HMG)
- hmg-12 (High mobility group protein hmg-12)

Category: Transcription: chromatin structure: HMG protein
